PRPF4B
Homo sapiens, Harmonizome dataset KEA Substrates of Kinases

pre-mRNA processing factor 4B. Pre-mRNA splicing occurs in two sequential transesterification steps, and the protein encoded by this gene is thought to be involved in pre-mRNA splicing and in signal transduction. This protein belongs to a kinase family that includes serine/arginine-rich protein-specific kinases and cyclin-dependent kinases (CDKs). This protein is regarded as a CDK-like kinase (Clk) with homology to mitogen-activated protein kinases (MAPKs). [provided by RefSeq, Jul 2008] (NCBI Entrez Gene Database, 8899)

Link: http://www.ncbi.nlm.nih.gov/gene/8899
Set type: kinase
Association: substrate-kinase associations from low-throughput or high-throughput phosphoproteomics data
Measurement: association by data aggregation

Genes (3):
- KLF13 (KLF transcription factor 13)
- SRSF1 (serine and arginine rich splicing factor 1)
- ELK1 (ETS transcription factor ELK1)
